# Right arm fat percentage 23119 raw

Organism: Homo sapiens
Source: Enrichr library UK Biobank GWAS v1
Set type: genes mapped to variants associated with a trait
Resource: https://www.ukbiobank.ac.uk/tag/gwas/

Genes (487):
AARS1 ABHD17C ACO1 ADAMTS14 ADAMTS9 ADAMTSL3 ADAMTSL4 ADCY3 ADCY9 ADGRB2 ADGRB3 ADH1B ADK ADPGK AFF3 AGAP1 AGBL4 AIF1 AK5 AKAP6 AKT3 ALKAL2 ANAPC4 ANKDD1B ANKRD31
ANKRD44 ANKS1B ANTXR2 AP3B1 APOC1 AR ARHGAP1 ARHGAP15 ARHGAP20 ARHGEF26 ARHGEF6 ARID1A ARL14EP ARL15 ARPP21 AS3MT ASCL4 ASIC2 ATF7IP ATP2B1 ATP5MF-PTCD1 AUTS2 AXIN1 B3GAT1 BANK1
BCKDHB BCL7A BDNF BEND7 BLID BLK BMAL1 BMP2 BNC2 BPTF BRINP3 BRSK2 BTD BTNL2 BTRC C12orf42 C4orf33 CA8 CACNA1C CACNA1D CADM2 CADPS CADPS2 CAMK1G CAMKMT
CAMTA1 CARD11 CBLL2 CCDC146 CCDC171 CCER1 CCK CCNE1 CCNH CCNT2 CDC27 CDH20 CDH7 CDKAL1 CELF1 CELSR3 CENPC CENPW CHRNE CIPC CLN3 CMIP COASY COBLL1 COX6A1
CPEB3 CPNE4 CRIM1 CRTAC1 CRTAM CRTC1 CSMD1 CSMD2 CTBP2 CXXC5 CYTL1 DAXX DCAF1 DCAF12 DCAF16 DDX42 DEFB112 DHODH DIAPH3 DIS3L DLG1 DLG4 DLX6 DMD DNAH10OS
DNAJC27 DNER DOCK11 DOCK3 DPYD DUSP10 DUSP13B DUSP6 E2F3 EBF1 EDA2R EDEM3 EFEMP2 EFNA4 EIF3C EPHA3 ERBB4 ERI1 ETAA1 ETV5 EYS FAIM2 FAM13A FAM220A FAM9B
FANCL FBN2 FBXL17 FHIT FHL2 FIBCD1 FLT3 FOXO3 FOXP1 FOXP2 FPGT-TNNI3K FREM1 FRRS1L FTO GABRB3 GADD45G GALC GALNT10 GATB GBE1 GCNT4 GIPC2 GIPR GNAT2 GNPDA2
GON4L GPR137 GPR26 GPR52 GPR61 GPX1 GRID1 GTF3A H2AC6 H4C6 HAAO HCN4 HIVEP2 HIVEP3 HLA-A HMGB1 HNF4G HOXA13 HOXC6 HR HRH4 HSD17B10 HSD17B12 HTR1A HTT
HUWE1 HYDIN IDUA IGF1R IGF2BP1 IHO1 IL12RB1 ILRUN IPO9 IRF2BPL IRS1 IRX4 ISL1 ITGAL ITSN2 JADE2 JAKMIP3 JARID2 KCNB2 KCNH5 KCNJ12 KCNK2 KCNK3 KCNT2 KCTD13
KDM1A KDM2B KDM4B KLC1 KLF14 KLF16 KLHL24 KLHL29 KNTC1 KRTAP4-16 KRTCAP2 LAT LCORL LDLRAD4 LEKR1 LEO1 LINC02898 LINGO1 LINGO2 LMO3 LMX1B LRFN2 LRMDA LRRC37A2 LYPLAL1
MACF1 MAD1L1 MAFB MAFF MAGI2 MAML3 MAN1A1 MAP2K5 MAP3K3 MAP4K5 MAP6D1 MAPK14 MAPT MARCKS MAST3 MC4R MCC MCHR2 MCTP1 MEF2C METTL4 MEX3A MLLT10 MMS22L MSRA
MST1R MYH15 MYO1E N4BP2L2 NAALAD2 NDUFS3 NECTIN2 NEDD1 NEGR1 NFAT5 NFU1 NIM1K NINL NLGN1 NOC3L NPC1 NRP1 NRXN1 NRXN3 NSUN3 NTM NUDT12 OLA1 OLFM4 OPCML
OPRK1 OPRM1 OR4C46 OR4S1 OR5V1 OR5W2 OTOL1 OTUD7B PARD3B PATJ PAX2 PCDH17 PCDH18 PCDH8 PDE1C PDE4B PDILT PDZRN4 PEPD PHACTR1 PHF21A PHF5A PIK3C3 PIK3R1 PINX1
PIP5K1B PKHD1 PKP4 PLA2G6 PLCB4 PML POC5 POM121C POU3F3 POU6F2 PPARG PPL PPP3CA PRDM2 PRDM7 PREX1 PRKD1 PRMT2IP PROS1 PRRC2A PSMD9 PTBP2 PTPRN PURG R3HDM1
RAB33A RALGPS1 RANBP17 RARB RASA2 RBM26 RBMS1 RCC1L RELN REV3L RGS17 RIT2 RNF103-CHMP3 RPTOR RRAGD RSPO3 RTN4 RTN4RL1 SATB1 SBNO1 SCAND3 SCN2A SCUBE3 SCYL1 SEC16B
SEMA3F SEMA6D SENP7 SETBP1 SETD5 SF3B4 SGCZ SGO1 SHTN1 SIK3 SKOR1 SLC10A2 SLC16A7 SLC25A26 SLC25A37 SLC2A2 SLC30A10 SLC35E2B SLC39A8 SLC66A3 SLC8A1 SLCO3A1 SLIT2 SLITRK6 SMAD3
SMARCC1 SNRPC SNX19 SOCS5 SPHKAP SPRY4 SPTBN2 SRRM2 SRSF1 SRSF9 SSBP2 SSH2 STK24 STX1B SULF2 SURF6 SYT14 SYT16 TAFA5 TAL1 TANGO6 TARS2 TBL1XR1 TCERG1L TCF7L2
TEX10 TEX29 TFAP2B TFAP2D THBS3 TLE1 TLR4 TMEM161B TMEM165 TMEM219 TMEM69 TNC TNKS TNRC6A TOM1L1 TRAF3 TRAF3IP2 TRIB1 TRIM48 TRIM65 TRIM66 TRIP12 TRPS1 TSHZ2 TSKU
TSNARE1 TTC12 TTLL11 TTLL7 UBASH3B UBE2E3 UBTF ULK4 UNC79 UPK3B VCAN VEGFA WBP2 WDR11 WNK1 WWP2 YTHDF3 ZBTB20 ZBTB4 ZBTB7A ZBTB7C ZC3H4 ZC3H6 ZCCHC7 ZDHHC21
ZEB2 ZFHX3 ZFHX4 ZFP64 ZGPAT ZMIZ2 ZMYM2 ZNF280D ZNF322 ZNF502 ZNF521 ZNHIT3
